# AHR (aryl hydrocarbon receptor) (part 6 of 6)

Organism: Homo sapiens
Source: GTRD 20.06
Method: at least one ChIP-seq meta-cluster of the factor in the promoter, -1000 to +100 bp from the transcription start site

Bound genes, continued:
SLC12A6, SLC12A9, SLC12A9-AS1, SLC13A3, SLC14A1, SLC14A2, SLC15A2, SLC15A3, SLC15A4, SLC16A1, SLC16A10, SLC16A13, SLC16A3, SLC16A5, SLC16A6, SLC16A7, SLC17A2, SLC17A5, SLC17A6, SLC17A7, SLC17A8, SLC18A2-AS1, SLC18B1, SLC19A1, SLC19A2,
SLC19A3, SLC1A4, SLC1A5, SLC1A7, SLC20A1, SLC20A2, SLC22A11, SLC22A17, SLC22A23, SLC22A24, SLC22A4, SLC22A5, SLC23A2, SLC24A1, SLC24A5, SLC25A1, SLC25A10, SLC25A11, SLC25A12, SLC25A13, SLC25A14, SLC25A15, SLC25A16, SLC25A17, SLC25A18,
SLC25A19, SLC25A1P5, SLC25A20, SLC25A21, SLC25A22, SLC25A23, SLC25A25, SLC25A26, SLC25A28, SLC25A29, SLC25A3, SLC25A30, SLC25A32, SLC25A33, SLC25A35, SLC25A36, SLC25A37, SLC25A38, SLC25A39, SLC25A40, SLC25A42, SLC25A43, SLC25A44, SLC25A45, SLC25A46,
SLC25A48, SLC25A5, SLC25A5-AS1, SLC25A6, SLC26A1, SLC26A2, SLC26A3, SLC26A6, SLC26A7, SLC27A1, SLC27A2, SLC27A3, SLC27A4, SLC27A5, SLC28A1, SLC28A2-AS1, SLC28A3-AS1, SLC29A1, SLC29A2, SLC2A1, SLC2A10, SLC2A11, SLC2A13, SLC2A3, SLC2A4,
SLC2A4RG, SLC2A5, SLC2A6, SLC2A8, SLC2A9, SLC2A9-AS1, SLC30A1, SLC30A3, SLC30A5, SLC30A6, SLC30A6-DT, SLC30A7, SLC30A8, SLC30A9, SLC31A1, SLC33A1, SLC33A2, SLC34A1, SLC34A3, SLC35A1, SLC35A3, SLC35A4, SLC35A5, SLC35B1, SLC35B3,
SLC35B4, SLC35C1, SLC35D2, SLC35D4, SLC35E1, SLC35E2B, SLC35E3, SLC35E4, SLC35F1, SLC35F2, SLC35F5, SLC35F6, SLC35H1, SLC36A1, SLC36A3, SLC36A4, SLC37A1, SLC37A2, SLC37A3, SLC37A4, SLC38A1, SLC38A10, SLC38A11, SLC38A12, SLC38A2,
SLC38A2-AS1, SLC38A4, SLC38A4-AS1, SLC38A6, SLC38A7, SLC39A1, SLC39A10, SLC39A11, SLC39A13, SLC39A14, SLC39A3, SLC39A4, SLC39A6, SLC39A8, SLC39A9, SLC3A2, SLC40A1, SLC41A1, SLC41A2, SLC41A3, SLC41A3-AS1, SLC43A1, SLC43A2, SLC44A1, SLC44A2,
SLC44A3, SLC44A3-AS1, SLC44A4, SLC45A1, SLC45A3, SLC45A4, SLC46A1, SLC46A3, SLC48A1, SLC49A4, SLC4A10, SLC4A1AP, SLC4A2, SLC4A5, SLC4A7, SLC4A8, SLC4A8-AS1, SLC50A1, SLC51A, SLC51B, SLC52A2, SLC52A3, SLC5A6, SLC60A1, SLC60A2,
SLC60A2-DT, SLC61A1, SLC66A2, SLC66A3, SLC67A1, SLC67A1-AS, SLC68A1, SLC6A1, SLC6A12, SLC6A14, SLC6A6, SLC6A9, SLC71A1, SLC71A2, SLC71A3P, SLC75A1, SLC7A1, SLC7A11, SLC7A2, SLC7A5, SLC7A5P1, SLC7A6, SLC7A6OS, SLC7A7, SLC7A8,
SLC8A1, SLC8A2, SLC8B1, SLC9A1, SLC9A2, SLC9A3-OT1, SLC9A5, SLC9A6, SLC9A7, SLC9A8, SLC9B1, SLC9B2, SLC9D1, SLCO1A2, SLCO3A1, SLCO4A1, SLCO4A1-AS1, SLCO4C1, SLCO5A1, SLCO5A1-AS1, SLEAR, SLF1, SLF2, SLFN11, SLFN5,
SLIRP, SLIRP-OT1, SLIT1, SLITRK6, SLK, SLMAP, SLTM, SLU7, SLURP1, SLX4, SLX4IP, SLX9, SMAD1, SMAD2, SMAD3, SMAD3-AS1, SMAD5, SMAD6, SMAD7, SMAGP, SMAP1, SMAP2, SMARCA2, SMARCA4, SMARCA5,
SMARCAD1, SMARCAD1-DT, SMARCAL1, SMARCC1, SMARCC2, SMARCD1, SMARCD2, SMARCD3, SMC1A, SMC2, SMC3, SMC4, SMCR8, SMG1P1, SMG1P3, SMG1P5, SMG5, SMG6, SMG7, SMG7-AS1, SMG8, SMG9, SMIM1, SMIM10L1, SMIM10L2A,
SMIM10L2B, SMIM12, SMIM13, SMIM14, SMIM14-DT, SMIM15, SMIM2-AS1, SMIM20, SMIM22, SMIM26, SMIM29-AS1, SMIM30, SMIM35, SMIM36, SMIM5, SMIM7, SMKR1, SMLR1, SMNDC1, SMPD1, SMPD2, SMPD3, SMPD4, SMPD4BP, SMPDL3A,
SMTN, SMTNL2, SMU1, SMUG1, SMURF1, SMURF2, SMYD2, SMYD3, SMYD4, SMYD5, SNAI1, SNAI2, SNAI3, SNAI3-AS1, SNAP23, SNAP25-AS1, SNAP29, SNAP47, SNAPC1, SNAPC2, SNAPC3, SNAPC5, SNAPIN, SNCAIP-AS3, SNCB,
SNCG, SND1, SNED1, SNF8, SNHG1, SNHG10, SNHG11, SNHG12, SNHG15, SNHG16, SNHG17, SNHG19, SNHG20, SNHG21, SNHG25, SNHG29, SNHG3, SNHG31, SNHG32, SNHG33, SNHG4, SNHG5, SNHG7, SNHG8, SNIP1,
SNN, SNORA11B, SNORA13, SNORA14B, SNORA16A, SNORA17A, SNORA17B, SNORA21, SNORA24, SNORA24B, SNORA26, SNORA28, SNORA2C, SNORA44, SNORA47, SNORA50C, SNORA57, SNORA60, SNORA64, SNORA70, SNORA78, SNORA7A, SNORA80E, SNORA84, SNORC,
SNORD101, SNORD104, SNORD113-3, SNORD114-1, SNORD114-11, SNORD114-2, SNORD118, SNORD124, SNORD12C, SNORD13P3, SNORD14E, SNORD15A, SNORD19, SNORD1C, SNORD2, SNORD25, SNORD26, SNORD27, SNORD35B, SNORD42B, SNORD43, SNORD46, SNORD48, SNORD49A, SNORD54,
SNORD55, SNORD56B, SNORD58B, SNORD60, SNORD84, SNORD9, SNORD95, SNPH, SNRK, SNRNP200, SNRNP25, SNRNP27, SNRNP35, SNRNP40, SNRNP48, SNRNP70, SNRPA, SNRPA1, SNRPA1-DT, SNRPB, SNRPB2, SNRPC, SNRPD1, SNRPD2, SNRPD3,
SNRPE, SNRPF, SNRPF-DT, SNRPG, SNTA1, SNTB1, SNTB2, SNTG1, SNTG2, SNU13, SNUPN, SNX1, SNX10, SNX10-AS1, SNX11, SNX14, SNX15, SNX16, SNX17, SNX18, SNX2, SNX21, SNX22, SNX25, SNX27,
SNX29, SNX29P2, SNX3, SNX30, SNX30-DT, SNX31, SNX32, SNX33, SNX4, SNX5, SNX6, SNX8, SNX9, SOAT1, SOCS1, SOCS2, SOCS2-AS1, SOCS3, SOCS3-DT, SOCS4, SOCS5, SOCS6, SOCS7, SOD1, SOD2,
SON, SORBS1, SORBS2-AS1, SORBS3, SORCS1, SORD, SORL1, SORT1, SOS1, SOS2, SOWAHA, SOWAHB, SOWAHC, SOWAHD, SOX13, SOX2, SOX2-OT, SOX5, SOX6, SOX8, SOX9-AS1, SP1, SP100, SP110, SP140,
SP140L, SP2, SP3, SP4, SP6, SP7, SPA17, SPACA6, SPACA9, SPAG1, SPAG16, SPAG17, SPAG4, SPAG5, SPAG7, SPAG9, SPAM1, SPARC, SPART, SPATA1, SPATA12, SPATA13, SPATA17, SPATA17-AS1, SPATA2,
SPATA20, SPATA21, SPATA24, SPATA2L, SPATA4, SPATA41, SPATA6L, SPATA7, SPATA8-AS1, SPATC1, SPATC1L, SPATS2, SPATS2L, SPC24, SPC25, SPCS1, SPCS2, SPCS3, SPDEF, SPDL1, SPDYA, SPECC1, SPECC1L, SPECC1L-ADORA2A, SPEF2,
SPEG, SPEN, SPEN-AS1, SPESP1, SPG11, SPG21, SPHK1, SPHK2, SPICE1, SPICP4, SPIDR, SPIN1, SPIN2B, SPINK2, SPINK4, SPINK8, SPINT1, SPINT1-AS1, SPINT2, SPIRE1, SPIRE2, SPMIP4, SPMIP6, SPMIP8, SPN,
SPNS1, SPNS2, SPNS3, SPOCD1, SPOCK1, SPON2, SPOP, SPOPL, SPOUT1, SPPL2A, SPPL2B, SPPL3, SPR, SPRED1, SPRED2, SPRED3, SPRING1, SPRR1B, SPRTN, SPRY1, SPRYD3, SPRYD4, SPRYD7, SPSB1, SPSB3,
SPTAN1, SPTB, SPTBN1, SPTBN2, SPTBN4, SPTBN5, SPTLC1, SPTLC2, SPTLC3, SPTSSA, SPTSSB, SPTY2D1, SPX, SQLE, SQLE-DT, SQSTM1, SRA1, SRARP, SRBD1, SRCAP, SRCAP-AS1, SRCIN1, SRD5A1, SRD5A3-AS1, SREBF1,
SREBF2, SREK1, SREK1IP1, SRFBP1, SRGAP1, SRGAP2, SRGAP2C, SRGAP3, SRGN, SRI, SRM, SRP14, SRP14-DT, SRP19, SRP54, SRP68, SRP72, SRP72P1, SRP72P2, SRP9, SRPK1, SRPK2, SRPRA, SRPRB, SRPX,
SRR, SRRD, SRRM1, SRRM2, SRRM2-AS1, SRRM3, SRRM5, SRRT, SRSF1, SRSF10, SRSF11, SRSF2, SRSF3, SRSF5, SRSF6, SRSF7, SRXN1, SS18, SS18L1, SS18L2, SSB, SSBP1, SSBP2, SSBP3, SSC4D,
SSH2, SSH3, SSNA1, SSR1, SSR3, SSR4P1, SSRP1, SSTR2, SSTR5, SSTR5-AS1, SSU72, SSU72-AS1, SSUH2, SSX2IP, ST13, ST18-AS3, ST20, ST20-MTHFS, ST3GAL1, ST3GAL2, ST3GAL3, ST3GAL4, ST3GAL5, ST6GAL1, ST6GALNAC2,
ST6GALNAC4, ST6GALNAC6, ST7-AS1, ST7-AS2, ST7-OT4, ST7L, ST8SIA1, ST8SIA2, ST8SIA4, STAC, STAG1, STAG1-DT, STAG2, STAG3, STAG3L3, STAG3L4, STAG3L5P, STAM, STAM-DT, STAM2, STAMBP, STAP1, STAP2, STARD10, STARD13,
STARD13-AS, STARD3, STARD4, STARD5, STARD6, STARD7, STARD8, STARD9, STAT1, STAT2, STAT3, STAT4, STAT4-AS1, STAT6, STAU1, STAU2, STAU2-AS1, STC1, STC2, STEAP1, STEAP2, STEAP2-AS1, STEAP3, STEAP3-AS1, STEEP1,
STIL, STIM1, STIM2, STIM2-AS1, STIMATE, STIMATE-MUSTN1, STIP1, STK10, STK11, STK11IP, STK16, STK17A, STK17B, STK24, STK26, STK3, STK31, STK32B, STK32C, STK35, STK36, STK38, STK4, STK4-DT, STK40,
STKLD1, STMN1, STMN3, STMND1, STMP1, STN1, STOM, STOML1, STOML2, STON1-GTF2A1L, STON2, STOX1, STOX2, STPG1, STRA6, STRADA, STRADB, STRAP, STRIP1, STRIP2, STRN, STRN3, STRN4, STT3A, STT3A-AS1,
STT3B, STUB1, STUB1-DT, STUM, STX10, STX16, STX16-NPEPL1, STX17, STX18, STX18-AS1, STX1A, STX1B, STX2, STX3, STX4, STX5, STX5-DT, STX6, STX7, STX8, STXBP1, STXBP2, STXBP3, STXBP4, STXBP5,
STXBP5-AS1, STXBP5L, STXBP6, STYK1, STYX, STYXL1, SUB1, SUCLA2, SUCLG1, SUCLG2, SUCO, SUDS3, SUFU, SUGCT, SUGP1, SUGP2, SUGT1, SUGT1-DT, SUGT1P1, SUGT1P3, SUGT1P4-STRA6LP, SUGT1P4-STRA6LP-CCDC180, SULF1, SULF2, SULT1A1,
SULT1C4, SULT2B1, SULT6B1, SUMF2, SUMO1, SUMO2, SUMO2P13, SUN1, SUN2, SUOX, SUPT16H, SUPT20H, SUPT3H, SUPT4H1, SUPT5H, SUPT6H, SUPT7L, SUPV3L1, SURF1, SURF2, SURF4, SUSD1, SUSD2, SUSD3, SUSD4,
SUSD6, SUV39H1, SUZ12, SV2A, SVBP, SVIL, SVIL-AS1, SVIP, SVOPL, SWAP70, SWI5, SWSAP1, SWT1, SYAP1, SYBU, SYCE2, SYCE3, SYCP1, SYCP2, SYDE1, SYDE2, SYF2, SYF2P1, SYMPK, SYN1,
SYNCRIP, SYNE1, SYNE2, SYNE3, SYNE4, SYNGAP1, SYNGR2, SYNGR3, SYNGR4, SYNJ1, SYNJ2, SYNJ2BP, SYNJ2BP-COX16, SYNPO2, SYNPO2L-AS1, SYNPR, SYNRG, SYP, SYPL1, SYS1, SYS1-DBNDD2, SYT1, SYT10, SYT11, SYT12,
SYT14, SYT17, SYT2, SYT4, SYT5, SYT7, SYT8, SYT9, SYTL1, SYTL2, SYTL3, SYTL5, SYVN1, SZRD1, SZT2, TAB1, TAB2, TACC1, TACC2, TACC3, TACO1, TACR1-AS1, TADA1, TADA2A, TADA2B,
TADA3, TAF1, TAF10, TAF11, TAF12, TAF13, TAF15, TAF1A, TAF1B, TAF1C, TAF1D, TAF2, TAF3, TAF4, TAF4B, TAF5, TAF6, TAF6L, TAF7, TAF8, TAF9, TAFA2, TAFAZZIN, TAGLN2, TAL2,
TAMM41, TANC2, TANGO2, TANGO6, TANK, TAOK1, TAOK3, TAP1, TAPBP, TAPBPL, TAPT1, TAPT1-AS1, TARBP1, TARBP2, TARDBP, TARS1, TARS2, TARS3, TAS1R1, TAS2R1, TAS2R30, TAS2R40, TASL, TASOR, TASOR2,
TASP1, TAT-AS1, TATDN1, TATDN2, TATDN3, TAX1BP1, TAX1BP1-AS1, TBC1D1, TBC1D10A, TBC1D10B, TBC1D12, TBC1D13, TBC1D14, TBC1D15, TBC1D16, TBC1D17, TBC1D19, TBC1D2, TBC1D20, TBC1D21, TBC1D22A, TBC1D22B, TBC1D23, TBC1D24, TBC1D25,
TBC1D28, TBC1D2B, TBC1D30, TBC1D31, TBC1D32, TBC1D3P1, TBC1D3P1-DHX40P1, TBC1D4, TBC1D5, TBC1D8, TBC1D8-AS1, TBC1D9, TBC1D9B, TBCA, TBCB, TBCC, TBCCD1, TBCD, TBCK, TBK1, TBKBP1, TBL1X, TBL1XR1, TBL3, TBP,
TBPL1, TBPL2, TBR1, TBX1, TBX10, TBX2, TBX21, TBX3, TBX4, TBX6, TC2N, TCAF1, TCAF2, TCAM1P, TCEA1, TCEA2, TCEANC, TCEANC2, TCERG1, TCF12, TCF19, TCF24, TCF25, TCF3, TCF4,
TCF7, TCF7L2, TCFL5, TCHHL1, TCHP, TCIRG1, TCN1, TCOF1, TCP1, TCP11L2, TCTA, TCTN1, TCTN2, TCTN3, TDG, TDH, TDH-AS1, TDP1, TDP2, TDRD10, TDRD3, TDRD5, TDRD7, TDRD9, TDRKH,
TDRKH-AS1, TDRP, TEAD1, TEAD2, TEAD3, TEAD4, TECPR1, TECPR2, TECR, TEDC1, TEDC2, TEF, TEFM, TEKT3, TELO2, Telomerase-vert, TENM4, TENT2, TENT4B, TENT5A, TENT5B, TENT5C, TENT5C-DT, TEP1, TEPSIN,
TERC, TERF1, TERF2, TERT, TES, TESK2, TESMIN, TESPA1, TET2, TEX10, TEX14, TEX19, TEX2, TEX22, TEX26-AS2, TEX48, TEX55, TEX9, TF, TFAM, TFAP2A, TFAP2C, TFAP4, TFB2M, TFB2MP1,
TFCP2, TFDP1, TFDP2, TFE3, TFEB, TFF1, TFF3, TFG, TFIP11, TFIP11-DT, TFPI, TFPI2, TFPT, TFRC, TG, TGFA, TGFB1, TGFB2, TGFB3, TGFBI, TGFBR2, TGFBR3, TGFBRAP1, TGIF1, TGIF2,
TGIF2-RAB5IF, TGILR, TGM1, TGM3, TGOLN2, TGS1, TH, TH2LCRR, THADA, THAP1, THAP10, THAP11, THAP12, THAP2, THAP4, THAP5, THAP6, THAP7, THAP7-AS1, THAP9, THAP9-AS1, THBS1, THBS3, THEM4, THEM6,
THG1L, THNSL1, THNSL2, THOC1, THOC2, THOC3, THOC5, THOC6, THOC7, THOC7-AS1, THRAP3, THRB, THSD4, THTPA, THUMPD1, THUMPD3, THUMPD3-AS1, THY1, THYN1, TIA1, TIAL1, TIAM1, TICAM2, TICRR, TIFA,
TIGAR, TIGD1, TIGD2, TIGD3, TIGD5, TIGD6, TIGD7, TIGIT, TIMD4, TIMELESS, TIMM10B, TIMM13, TIMM17A, TIMM17B, TIMM21, TIMM22, TIMM23, TIMM29, TIMM44, TIMM50, TIMM8A, TIMM8B, TIMM9, TIMMDC1, TIMP2,
TIMP3, TINAGL1, TINCR, TINF2, TIPARP, TIPE1, TIPE2, TIPE3, TIPIN, TIPRL, TJAP1, TJP1, TJP2, TJP3, TK1, TK2, TKFC, TKT, TKTL1, TLCD1, TLCD2, TLCD3A, TLCD3B, TLDC2, TLE1,
TLE1-DT, TLE2, TLE3, TLE4, TLE6, TLK1, TLK2, TLN1, TLN2, TLNRD1, TLR1, TLR6, TM2D1, TM2D2, TM2D3, TM4SF19-AS1, TM4SF4, TM4SF5, TM7SF2, TM9SF2, TM9SF3, TM9SF4, TMA16, TMA7, TMBIM1,
TMBIM4, TMBIM6, TMC1, TMC4, TMC6, TMC7, TMC8, TMCC2, TMCC3, TMCO1, TMCO4, TMCO6, TMED1, TMED2, TMED3, TMED5, TMED6, TMED7, TMED7-TICAM2, TMED8, TMEFF2, TMEM100, TMEM101, TMEM102, TMEM105,
TMEM106B, TMEM106C, TMEM109-DT, TMEM11, TMEM11-DT, TMEM115, TMEM116, TMEM117, TMEM120A, TMEM120B, TMEM121, TMEM123, TMEM123-DT, TMEM126A, TMEM126B, TMEM127, TMEM128, TMEM129, TMEM130, TMEM131, TMEM132A, TMEM132B, TMEM134, TMEM135, TMEM138,
TMEM140, TMEM141, TMEM143, TMEM144, TMEM147, TMEM147-AS1, TMEM14B, TMEM14B-DT, TMEM14C, TMEM150A, TMEM151B, TMEM154, TMEM156, TMEM158, TMEM160, TMEM161A, TMEM161B, TMEM161B-DT, TMEM164, TMEM165, TMEM167A, TMEM167B, TMEM167B-DT, TMEM168, TMEM169,
TMEM17, TMEM170A, TMEM171, TMEM177, TMEM179, TMEM179B, TMEM18, TMEM18-DT, TMEM181, TMEM182, TMEM183A, TMEM184A, TMEM184B, TMEM184C, TMEM185A, TMEM185B, TMEM186, TMEM187, TMEM191A, TMEM192, TMEM198, TMEM198B, TMEM201, TMEM203, TMEM205,
TMEM208, TMEM209, TMEM210, TMEM213, TMEM214, TMEM216, TMEM217, TMEM218, TMEM219, TMEM220, TMEM222, TMEM223, TMEM229B, TMEM230, TMEM231, TMEM232, TMEM234, TMEM237, TMEM238, TMEM238L, TMEM242, TMEM243, TMEM245, TMEM248, TMEM25,
TMEM250, TMEM253, TMEM254, TMEM255B, TMEM256, TMEM259, TMEM26, TMEM260, TMEM263, TMEM266, TMEM267, TMEM268, TMEM272, TMEM277P, TMEM30A-DT, TMEM37, TMEM38A, TMEM38B, TMEM39A, TMEM39B, TMEM40, TMEM41A, TMEM41B, TMEM42, TMEM43,
TMEM44, TMEM45A, TMEM50A, TMEM50B, TMEM51-AS2, TMEM52, TMEM53, TMEM54, TMEM59, TMEM59L, TMEM60, TMEM62, TMEM63B, TMEM63C, TMEM64, TMEM65, TMEM67, TMEM68, TMEM69, TMEM70, TMEM72-AS1, TMEM79, TMEM80, TMEM82, TMEM86A,
TMEM87A, TMEM87B, TMEM8B, TMEM9, TMEM91, TMEM94, TMEM97, TMEM97P1, TMEM9B, TMF1, TMOD1, TMOD2, TMOD3, TMOD4, TMPO, TMPO-AS1, TMPOP2, TMPPE, TMPRSS11E, TMPRSS11F, TMPRSS12, TMPRSS13, TMPRSS3, TMPRSS4, TMPRSS6,
TMSB10, TMSB15B, TMSB4X, TMSB4XP4, TMTC1, TMTC2, TMTC3, TMTC4, TMUB1, TMUB2, TMX1, TMX2, TMX2-CTNND1, TNC, TNF, TNFAIP1, TNFAIP2, TNFAIP3, TNFAIP8, TNFRSF10B, TNFRSF10B-AS1, TNFRSF10C, TNFRSF12A, TNFRSF18, TNFRSF19,
TNFRSF21, TNFRSF8, TNFSF10, TNFSF4, TNFSF9, TNIK, TNIP1, TNIP2, TNIP3, TNK2, TNKS, TNNC1, TNNI3, TNNT1, TNNT2, TNPO1, TNPO2, TNPO3, TNRC18, TNRC6A, TNRC6B, TNRC6C, TNRC6C-AS1, TNS1, TNS2,
TNS2-AS1, TNS4, TNXB, TOB1, TOB1-AS1, TOB2, TOE1, TOGARAM1, TOGARAM2, TOLLIP, TOM1L1, TOM1L2, TOMM20L, TOMM22, TOMM22P6, TOMM34, TOMM40, TOMM40L, TOMM5, TOMM6, TOMM70, TONSL, TOP1, TOP1MT, TOP2A,
TOP2B, TOP3A, TOP3B, TOP6BL, TOPBP1, TOPORS, TOR1A, TOR1AIP1, TOR1AIP2, TOR1B, TOR2A, TOR3A, TOX2, TOX4, TP53, TP53BP1, TP53BP2, TP53I13, TP53I3, TP53INP1, TP53INP2, TP53RK, TP53TG1, TP53TG5, TPBG,
TPCN1, TPCN2, TPD52, TPD52L1, TPD52L2, TPH2, TPI1, TPI1P2, TPK1, TPM1, TPM3, TPM3P9, TPM4, TPMT, TPP2, TPPP, TPPP3, TPR, TPRA1, TPRG1, TPRG1L, TPRKB, TPRN, TPSG1, TPST2,
TPT1, TPTE2-AS1, TPX2, TRA2A, TRA2B, TRABD, TRABD-AS1, TRABD2B, TRADD, TRAF1, TRAF2, TRAF3, TRAF3IP2, TRAF3IP2-AS1, TRAF4, TRAF6, TRAF7, TRAFD1, TRAIP, TRAJ13, TRAJ14, TRAJ33, TRAJ34, TRAJ46, TRAJ47,
TRAJ55, TRAJ59, TRAJ60, TRAJ7, TRAK1, TRAK2, TRAM1, TRAM1L1, TRAM2, TRAM2-AS1, TRAP1, TRAPPC11, TRAPPC12, TRAPPC13, TRAPPC14, TRAPPC2B, TRAPPC2L, TRAPPC3, TRAPPC4, TRAPPC6A, TRAPPC6B, TRAPPC8, TRAPPC9, TRARG1, TRAV13-2,
TRAV41, TRBJ2-1, TRBJ2-2, TRBJ2-2P, TRBJ2-3, TRBJ2-4, TRBJ2-5, TRBV20-1, TRBV30, TRBV8-1, TRCR1, TRD-AS1, TRDMT1, TRERF1, TREX1, TREX2, TRGJ1, TRGV11, TRGV5P, TRGV7, TRGV8, TRGV9, TRHDE, TRHR, TRIAP1,
TRIB1, TRIB3, TRIM11, TRIM16L, TRIM2, TRIM21, TRIM23, TRIM24, TRIM25, TRIM26, TRIM27, TRIM28, TRIM29, TRIM3, TRIM31, TRIM32, TRIM33, TRIM35, TRIM37, TRIM39, TRIM4, TRIM41, TRIM43CP, TRIM45, TRIM46,
TRIM47, TRIM5, TRIM50, TRIM52, TRIM56, TRIM59, TRIM62, TRIM67, TRIM68, TRIM69, TRIM9, TRIML2, TRIO, TRIOBP, TRIP10, TRIP11, TRIP12, TRIP13, TRIP4, TRIQK, TRIR, TRIT1, TRMO, TRMT1, TRMT10A,
TRMT10C, TRMT11, TRMT112, TRMT13, TRMT1L, TRMT2A, TRMT2B, TRMT44, TRMT5, TRMT6, TRMT61A, TRMT61B, TRMU, TRNAU1AP, TRNP1, TRNT1, TROAP, TRPC1, TRPC2, TRPC4, TRPC4AP, TRPC7, TRPM1, TRPM3, TRPM4,
TRPM7, TRPS1, TRPT1, TRPV2, TRPV3, TRPV6, TRUB1, TRUB2, TSACC, TSC1, TSC2, TSC22D1, TSC22D2, TSC22D3, TSC22D4, TSEN15, TSEN2, TSEN34, TSEN54, TSFM, TSG101, TSGA10, TSHR, TSHZ3, TSKU,
TSKU-AS1, TSLIG1, TSLIG2, TSLIG3B, TSLIG3C, TSN, TSNARE1, TSNAX, TSNAX-DISC1, TSNAX-DT, TSNAXIP1, TSPAN10, TSPAN12, TSPAN13, TSPAN14, TSPAN15, TSPAN17, TSPAN19, TSPAN2, TSPAN3, TSPAN31, TSPAN33, TSPAN4, TSPAN7, TSPAN9,
TSPEAR, TSPEAR-AS1, TSPOAP1, TSPOAP1-AS1, TSPYL1, TSPYL2, TSPYL5, TSR1, TSR2, TSR3, TSSC4, TSSK3, TSSK6, TST, TSTD1, TSTD2, TSTD3P, TTBK1, TTBK2, TTC12, TTC12-DT, TTC13, TTC14, TTC14-DT, TTC16,
TTC17, TTC19, TTC21A, TTC21B, TTC23, TTC23L, TTC27, TTC28, TTC29, TTC3, TTC31, TTC32, TTC33, TTC34, TTC36, TTC36-AS1, TTC38, TTC39A, TTC39A-AS1, TTC39B, TTC39C, TTC39C-AS1, TTC4, TTC41P, TTC5,
TTC6, TTC7A, TTC7B, TTC7B-AS1, TTC9, TTC9-DT, TTC9C, TTF1, TTF2, TTI1, TTI2, TTK, TTL, TTLL1, TTLL10, TTLL11, TTLL12, TTLL13, TTLL3, TTLL4, TTLL5, TTLL7, TTLL8, TTLL9, TTPA,
TTPAL, TTTY15, TTYH1, TTYH2, TTYH3, TUBA1A, TUBA1B, TUBA1C, TUBA3FP, TUBA4A, TUBA8, TUBAP10, TUBAP11, TUBAP14, TUBB2A, TUBB2BP1, TUBB3, TUBB4A, TUBB4B, TUBB8P7, TUBD1, TUBE1, TUBG1, TUBGCP2, TUBGCP3,
TUBGCP5, TUBGCP6, TUFM, TUFT1, TUG1, TULP3, TUSC1, TUSC2, TUT1, TUT4, TUT7, TVP23B, TWF1, TWF2, TWF2-DT, TWNK, TWSG1, TWSG1-DT, TXLNA, TXLNB, TXLNG, TXN, TXN2, TXNDC11, TXNDC12,
TXNDC15, TXNDC16, TXNDC17, TXNDC5, TXNDC9, TXNIP, TXNL1, TXNL4A, TXNL4B, TXNRD1, TXNRD2, TXNRD3, TYK2, TYMS, TYRO3, TYSND1, TYW1, TYW1B, TYW2, TYW3, TYW5, TZMP1, U2AF1L4, U2AF2, U2SURP,
U2SURP-AS1, U62317.1, U7, UACA, UAP1, UAP1L1, UBA1, UBA2, UBA3, UBA52, UBA6, UBA6-DT, UBAC1, UBAC2, UBAC2-AS1, UBALD2, UBAP1, UBAP1L, UBAP2, UBAP2L, UBASH3B, UBB, UBC, UBE2A, UBE2B,
UBE2C, UBE2D1, UBE2D2, UBE2D3, UBE2D4, UBE2E1, UBE2E2, UBE2E2-DT, UBE2E3, UBE2F, UBE2F-SCLY, UBE2G1, UBE2G2, UBE2H, UBE2I, UBE2I-AS1, UBE2J1, UBE2J2, UBE2L5, UBE2M, UBE2N, UBE2Q1, UBE2Q2, UBE2Q2P1, UBE2S,
UBE2T, UBE2V1, UBE2V1P4, UBE2V2, UBE2W, UBE2Z, UBE3B, UBE3C, UBE3D, UBE4A, UBE4B, UBFD1, UBL3, UBL4A, UBL5, UBL7, UBL7-DT, UBN1, UBN2, UBOX5, UBP1, UBQLN1, UBQLN1-AS1, UBQLN2, UBQLN4,
UBR1, UBR2, UBR4, UBR5, UBR7, UBTD1, UBTF, UBTFL7, UBXN1, UBXN11, UBXN2A, UBXN2B, UBXN4, UBXN6, UBXN7, UBXN7-AS1, UBXN8, UCA1, UCHL1, UCHL1-DT, UCHL3, UCHL5, UCK2, UCKL1, UCP2,
UEVLD, UFC1, UFD1, UFD1-AS1, UFL1, UFM1, UFSP1, UFSP2, UGCG, UGDH, UGDH-AS1, UGGT1, UGP2, UGT1A6, UGT2A3, UHMK1, UHRF1, UHRF2, UICLM, UIMC1, ULBP1, ULBP3, ULK1, ULK3, ULK4,
UMAD1, UMODL1, UMPS, UNC119, UNC119B, UNC13A, UNC13B, UNC13D, UNC50, UNC79, UNC80, UNC93B1, UNG, UNK, UNKL, UNKL-AS1, UPF1, UPF2, UPK1A, UPK2, UPK3B, UPP1, UPP2, UPRT, UQCC1,
UQCC2, UQCC3, UQCC4, UQCC5, UQCC6, UQCR11, UQCRB, UQCRC2, UQCRFS1-DT, UQCRH, UQCRQ, URAHP, URB1, URB2, URGCP, URI1, URM1, UROD, UROS, USB1, USF3, USH1G, USHBP1, USO1, USP1,
USP12, USP13, USP14, USP15, USP16, USP17L18, USP2, USP2-AS1, USP20, USP21, USP21P2, USP22, USP24, USP28, USP3, USP3-AS1, USP30, USP31, USP32, USP34, USP34-DT, USP35, USP36, USP37, USP38,
USP38-DT, USP39, USP4, USP40, USP42, USP43, USP45, USP48, USP49, USP5, USP53, USP54, USP6NL, USP6NL-AS1, USP7, USP7-AS1, USP8, USP9X, USPL1, UST, UTP11, UTP14A, UTP15, UTP18, UTP20,
UTP23, UTP25, UTP3, UTP4, UTP6, UTRN, UTS2B, UVRAG, UVSSA, UXS1, UXT, VAC14, VAC14-AS1, VAMP1, VAMP3, VAMP4, VAMP5, VAMP7, VAMP8, VANGL1, VANGL2, VAPA, VAPB, VARS1, VARS2,
VASH1, VASN, VASP, VAT1, VAV1, VAV2, VAV3, VBP1, VCF1, VCF2, VCL, VCP, VCPIP1, VCPKMT, VDAC1, VDAC1P13, VDAC2, VDR, VEGFA, VEGFB, VEPH1, VEZF1, VEZT, VGF, VGLL3,
VGLL4, VHL, VIL1, VILL, VIM, VIM-AS1, VIPAS39, VIPR1, VIRMA, VIRMA-DT, VKORC1, VKORC1L1, VLDLR, VLDLR-AS1, VMA12, VMA21, VMA22, VMAC, VMP1, VN1R64P, VN1R67P, VOPP1, VPS11, VPS13A-AS1, VPS13B,
VPS13B-DT, VPS13D, VPS16, VPS18, VPS25, VPS26A, VPS26B, VPS26C, VPS28, VPS29, VPS33A, VPS33B, VPS33B-DT, VPS35, VPS35L, VPS36, VPS37A, VPS37B, VPS37C, VPS37D, VPS39, VPS41, VPS45, VPS4A, VPS4B,
VPS50, VPS51, VPS51P11, VPS52, VPS53, VPS54, VPS72, VPS8, VPS9D1, VPS9D1-AS1, VRK1, VRK2, VRK3, VRTN, VSIG1, VSIG10, VSIG10L, VSNL1, VSTM2A, VSTM2L, VTA1, VTCN1, VTI1A, VTI1B, VTN,
VTRNA1-1, VTRNA1-2, VTRNA1-3, VWA2, VWA3B, VWA5A, VWA5B2, VWA7, VWA8, VWA8-AS1, VWC2L, WAC, WAPL, WAPL-DT, WARS1, WASF1, WASF2, WASF3, WASH6P, WASHC2A, WASHC2C, WASHC2FP, WASHC3, WASHC4, WASHC5,
WASL, WASL-DT, WBP1, WBP11, WBP2, WBP2NL, WBP4, WDCP, WDFY1, WDFY2, WDFY3, WDFY3-AS2, WDHD1, WDPCP, WDR1, WDR11, WDR11-DT, WDR12, WDR18, WDR19, WDR20, WDR24, WDR25, WDR26, WDR31,
WDR33, WDR35, WDR35-DT, WDR36, WDR37, WDR4, WDR41, WDR43, WDR45, WDR45B, WDR46, WDR47, WDR48, WDR5, WDR53, WDR54, WDR55, WDR59, WDR5B, WDR5B-DT, WDR6, WDR62, WDR7-OT1, WDR70, WDR72,
WDR73, WDR74, WDR75, WDR77, WDR81, WDR82, WDR83, WDR83OS, WDR86, WDR86-AS1, WDR87, WDR89, WDR90, WDR91, WDR93, WDSUB1, WDTC1, WEE1, WEE2-AS1, WFDC13, WFDC2, WFDC3, WFS1, WHAMM, WHR1,
WHRN, WHSC1L2P, WIPF1, WIPI1, WIPI2, WIZ, WNK2, WNK3, WNT10B, WNT11, WNT2B, WNT3, WNT5A, WNT7B, WNT9A, WRAP53, WRAP73, WRN, WRNIP1, WSB1, WSB2, WSCD1, WTAP, WTIP, WWC1,
WWOX, WWP1, WWP1-AS1, WWTR1, WWTR1-AS1, XAB2, XBP1, XIAP, XIRP2, XKR4-AS1, XKR9, XKRX, XNDC1N, XPA, XPC, XPNPEP1, XPNPEP3, XPO1, XPO4, XPO6, XPOT, XPOTP1, XPR1, XRCC1, XRCC2,
XRCC3, XRCC4, XRCC5, XRCC6, XRN1, XRN2, XRRA1, XTBD1, XXYLT1, XXYLT1-AS1, XYLB, YAE1, YAE1-DT, YAF2, YAP1, YAP1-DT, YARS1, YARS2, YBEY, YBX1, YBX2, YBX3, YEATS2, YEATS4, YIF1A,
YIF1B, YIPF1, YIPF2, YIPF3, YIPF4, YIPF5, YIPF7, YJU2, YJU2B, YKT6, YLPM1, YME1L1, YPEL1, YPEL2, YPEL5, YRDC, YTHDC1, YTHDC2, YTHDF1, YTHDF2, YTHDF3, YWHAB, YWHAE, YWHAEP7, YWHAG,
YWHAH, YWHAH-AS1, YWHAQ, YWHAQP7, YWHAZ, YY1, YY1AP1, Y_RNA, Z82244.2, Z92544.2, Z93930.2, Z93930.3, Z94721.1, Z97192.1, Z97989.1, Z98752.4, Z98884.2, Z99572.1, Z99758.1, Z99774.1, ZAR1L, ZBBX, ZBED11, ZBED3, ZBED3-AS1,
ZBED4, ZBED6, ZBED8L, ZBP1, ZBTB1, ZBTB10, ZBTB11, ZBTB11-AS1, ZBTB12, ZBTB14, ZBTB16, ZBTB17, ZBTB18, ZBTB20, ZBTB21, ZBTB22, ZBTB24, ZBTB25, ZBTB26, ZBTB3, ZBTB33, ZBTB34, ZBTB35, ZBTB37, ZBTB38,
ZBTB4, ZBTB40, ZBTB41, ZBTB42, ZBTB43, ZBTB45, ZBTB48, ZBTB5, ZBTB7A, ZBTB7B, ZBTB7C, ZBTB8A, ZBTB9, ZC2HC1A, ZC2HC1C, ZC3H10, ZC3H12A, ZC3H12D, ZC3H13, ZC3H14, ZC3H15, ZC3H18, ZC3H3, ZC3H4, ZC3H6,
ZC3H7A, ZC3H8, ZC3HAV1, ZC3HAV1L, ZC3HC1, ZCCHC14, ZCCHC17, ZCCHC18, ZCCHC2, ZCCHC24, ZCCHC4, ZCCHC7, ZCCHC8, ZCCHC9, ZCRB1, ZCWPW1, ZCWPW2, ZDBF2, ZDHHC1, ZDHHC12, ZDHHC13, ZDHHC14, ZDHHC16, ZDHHC17, ZDHHC18,
ZDHHC2, ZDHHC20, ZDHHC22, ZDHHC23, ZDHHC24, ZDHHC3, ZDHHC4, ZDHHC5, ZDHHC6, ZDHHC7, ZDHHC8, ZDHHC8BP, ZDHHC9, ZEB1, ZEB2, ZER1, ZFAND1, ZFAND2A, ZFAND2A-DT, ZFAND2B, ZFAND3, ZFAND3-DT, ZFAND4, ZFAND5, ZFAND6,
ZFAS1, ZFAT, ZFC3H1, ZFHX2, ZFHX3, ZFHX3-AS1, ZFP1, ZFP3, ZFP30, ZFP36, ZFP36L1, ZFP36L2, ZFP41, ZFP62, ZFP64, ZFP69B, ZFP90, ZFP91, ZFPL1, ZFPM1, ZFPM2, ZFR, ZFTRAF1, ZFYVE1, ZFYVE16,
ZFYVE19, ZFYVE21, ZFYVE26, ZFYVE27, ZFYVE28, ZFYVE9, ZG16B, ZGPAT, ZGRF1, ZHX1, ZHX1-C8orf76, ZHX2, ZHX3, ZIC1, ZIC2, ZIC4, ZKSCAN1, ZKSCAN2, ZKSCAN2-DT, ZKSCAN3, ZKSCAN4, ZKSCAN5, ZKSCAN7, ZKSCAN8, ZKSCAN8P2,
ZMAT2, ZMAT3, ZMAT5, ZMIZ1, ZMIZ1-AS1, ZMIZ2, ZMPSTE24, ZMYM2, ZMYM4, ZMYM5, ZMYM6, ZMYND11, ZMYND12, ZMYND15, ZMYND19, ZMYND8, ZNF10, ZNF100, ZNF101, ZNF106, ZNF107, ZNF114, ZNF12, ZNF121, ZNF132,
ZNF133, ZNF134, ZNF136, ZNF138, ZNF14, ZNF140, ZNF141, ZNF142, ZNF143, ZNF143-AS1, ZNF146, ZNF148, ZNF155, ZNF16, ZNF160, ZNF165, ZNF169, ZNF17, ZNF174, ZNF18, ZNF181, ZNF184, ZNF185, ZNF189, ZNF19,
ZNF195, ZNF2, ZNF20, ZNF200, ZNF202, ZNF205, ZNF207, ZNF211, ZNF212, ZNF213-AS1, ZNF217, ZNF219, ZNF22-AS1, ZNF221, ZNF223, ZNF224, ZNF225, ZNF225-AS1, ZNF226, ZNF227, ZNF229, ZNF23, ZNF232, ZNF232-AS1, ZNF233,
ZNF234, ZNF235, ZNF239, ZNF24, ZNF248, ZNF25, ZNF25-DT, ZNF250, ZNF251, ZNF252P, ZNF253, ZNF254, ZNF26, ZNF260, ZNF263, ZNF264, ZNF266, ZNF267, ZNF268, ZNF271P, ZNF273, ZNF274, ZNF276, ZNF277, ZNF28,
ZNF280D, ZNF281, ZNF282, ZNF283, ZNF284, ZNF285, ZNF286A, ZNF292, ZNF295-AS1, ZNF296, ZNF3, ZNF30, ZNF302, ZNF304, ZNF311, ZNF317, ZNF318, ZNF319, ZNF320, ZNF321P, ZNF322, ZNF324, ZNF324B, ZNF326, ZNF329,
ZNF331, ZNF333, ZNF334, ZNF335, ZNF337, ZNF337-AS1, ZNF33B, ZNF341-AS1, ZNF343, ZNF345, ZNF346, ZNF35, ZNF350, ZNF354A, ZNF354B, ZNF354C, ZNF358, ZNF367, ZNF37A, ZNF37BP, ZNF382, ZNF383, ZNF384, ZNF385A, ZNF385B,
ZNF385D-AS1, ZNF391, ZNF394, ZNF395, ZNF396, ZNF397, ZNF398, ZNF408, ZNF41, ZNF410, ZNF414, ZNF416, ZNF419, ZNF420, ZNF428, ZNF429, ZNF43, ZNF430, ZNF431, ZNF432, ZNF433, ZNF433-AS1, ZNF436, ZNF436-AS1, ZNF438,
ZNF44, ZNF440, ZNF441, ZNF442, ZNF443, ZNF444, ZNF445, ZNF446, ZNF449, ZNF45, ZNF451, ZNF461, ZNF462, ZNF468, ZNF470, ZNF470-DT, ZNF473, ZNF473-AS1, ZNF473CR, ZNF48, ZNF484, ZNF485, ZNF487, ZNF488, ZNF490,
ZNF491, ZNF493, ZNF496, ZNF497, ZNF500, ZNF501, ZNF503, ZNF503-AS2, ZNF506, ZNF507, ZNF510, ZNF511, ZNF511-PRAP1, ZNF512B, ZNF513, ZNF514, ZNF516, ZNF516-AS1, ZNF516-DT, ZNF518A, ZNF519, ZNF521, ZNF524, ZNF525, ZNF526,
ZNF529, ZNF529-AS1, ZNF530, ZNF536, ZNF540, ZNF542P, ZNF543, ZNF544, ZNF546, ZNF547, ZNF548, ZNF549, ZNF550, ZNF551, ZNF552, ZNF554, ZNF555, ZNF557, ZNF558, ZNF559, ZNF559-ZNF177, ZNF561, ZNF561-AS1, ZNF563, ZNF564,
ZNF565, ZNF566, ZNF566-AS1, ZNF567, ZNF569, ZNF56P, ZNF57, ZNF570, ZNF571, ZNF572, ZNF574, ZNF575, ZNF576, ZNF579, ZNF580, ZNF581, ZNF584, ZNF585A, ZNF585B, ZNF586, ZNF587B, ZNF589, ZNF592, ZNF593, ZNF596,
ZNF598, ZNF599, ZNF605, ZNF609, ZNF610, ZNF611, ZNF614, ZNF616, ZNF619, ZNF620, ZNF621, ZNF622, ZNF624, ZNF626, ZNF627, ZNF628, ZNF629, ZNF630, ZNF638, ZNF639, ZNF641, ZNF644, ZNF646, ZNF649-AS1, ZNF652,
ZNF652-AS1, ZNF653, ZNF654, ZNF658, ZNF66, ZNF664, ZNF668, ZNF669, ZNF670, ZNF670-ZNF695, ZNF672, ZNF675, ZNF678, ZNF680, ZNF681, ZNF682, ZNF684, ZNF687, ZNF687-AS1, ZNF688, ZNF689, ZNF691, ZNF691-DT, ZNF692, ZNF692-DT,
ZNF695, ZNF696, ZNF7, ZNF700, ZNF701, ZNF703, ZNF704, ZNF706, ZNF708, ZNF709, ZNF71, ZNF713, ZNF714, ZNF718, ZNF721, ZNF724, ZNF726, ZNF730, ZNF732, ZNF736, ZNF738, ZNF74, ZNF740, ZNF747, ZNF747-DT,
ZNF749, ZNF750, ZNF75A, ZNF75D, ZNF76, ZNF761, ZNF764, ZNF765, ZNF766, ZNF767P, ZNF768, ZNF77, ZNF770, ZNF771, ZNF773, ZNF774, ZNF775, ZNF778, ZNF778-DT, ZNF780A, ZNF780B, ZNF781, ZNF782, ZNF783, ZNF784,
ZNF785, ZNF786, ZNF787, ZNF789, ZNF79, ZNF790, ZNF790-AS1, ZNF791, ZNF793, ZNF793-AS1, ZNF799, ZNF8, ZNF8-DT, ZNF8-ERVK3-1, ZNF800, ZNF805, ZNF808, ZNF813, ZNF816, ZNF816-ZNF321P, ZNF818P, ZNF821, ZNF823, ZNF827, ZNF83,
ZNF830, ZNF833P, ZNF836, ZNF837, ZNF839, ZNF841, ZNF843, ZNF845, ZNF85, ZNF850-DT, ZNF860, ZNF862, ZNF865, ZNF875, ZNF878, ZNF879, ZNF888, ZNF891, ZNF892, ZNF91, ZNF92, ZNF93, ZNFX1, ZNG1E, ZNHIT1,
ZNHIT2, ZNHIT3, ZNHIT6, ZNRD2, ZNRF1, ZNRF2, ZNRF3, ZP3, ZPBP2, ZPLD2P, ZPR1, ZRANB2, ZRANB2-DT, ZRANB3, ZSCAN10, ZSCAN12, ZSCAN16, ZSCAN16-AS1, ZSCAN2, ZSCAN20, ZSCAN21, ZSCAN22, ZSCAN23, ZSCAN25, ZSCAN26,
ZSCAN29, ZSCAN30, ZSCAN31, ZSCAN32, ZSCAN5A, ZSCAN5A-AS1, ZSCAN9, ZSWIM1, ZSWIM2, ZSWIM3, ZSWIM4, ZSWIM5, ZSWIM6, ZSWIM7, ZSWIM9, ZW10, ZWILCH, ZWINT, ZXDC, ZYG11A, ZYX, ZZEF1, ZZZ3
